Organism: Homo sapiens
Source: miEAA, GO Annotations mature

microRNAs (1):
hsa-miR-21-5p

microRNA set: collagen metabolic process (GO:0032963)
